Human bocavirus WLL-3 VP1 (gene: VP1)
Homo sapiens, Enrichr library Virus-Host PPI P-HIPSTer 2020

Set type: human proteins that interact, or are predicted to interact, with a virus or viral protein
Resource: http://phipster.org/

Genes (18):
- AP2A1 (adaptor related protein complex 2 subunit alpha 1)
- APP (amyloid beta precursor protein)
- ATM (ATM serine/threonine kinase)
- BRCA1 (BRCA1 DNA repair associated)
- CD8A (CD8 subunit alpha)
- CTNNB1 (catenin beta 1)
- GRB2 (growth factor receptor bound protein 2)
- NPM1 (nucleophosmin 1)
- SFN (stratifin)
- SRC (SRC proto-oncogene, non-receptor tyrosine kinase)
- STAT1 (signal transducer and activator of transcription 1)
- STAT3 (signal transducer and activator of transcription 3)
- YWHAB (tyrosine 3-monooxygenase/tryptophan 5-monooxygenase activation protein beta)
- YWHAE (tyrosine 3-monooxygenase/tryptophan 5-monooxygenase activation protein epsilon)
- YWHAG (tyrosine 3-monooxygenase/tryptophan 5-monooxygenase activation protein gamma)
- YWHAH (tyrosine 3-monooxygenase/tryptophan 5-monooxygenase activation protein eta)
- YWHAQ (tyrosine 3-monooxygenase/tryptophan 5-monooxygenase activation protein theta)
- YWHAZ (tyrosine 3-monooxygenase/tryptophan 5-monooxygenase activation protein zeta)
